Organism: Xenopus tropicalis
Source: Gene Ontology annotations
Aspect: molecular function
Evidence codes: IEA electronic annotation

Genes annotated directly (1):
- il1r2: enables, IEA

GO term: interleukin-1, type II, blocking receptor activity
Combining with interleukin-1 to initiate a change in cell activity by inhibiting the activity of type I interleukin receptors.
Identifier: GO:0004910
Synonyms: IL-1 type II, blocking binding; IL-1 type II, blocking receptor; interleukin-1 blocking receptor activity; interleukin-1 type II receptor activity
Parent terms: is a interleukin-1 receptor activity
